autosomal dominant nonsyndromic deafness 73
Rattus norvegicus, Alliance of Genome Resources disease annotations

An autosomal dominant nonsyndromic deafness that has material basis in heterozygous mutation in the PTPRQ gene on chromosome 12q21.

Identifier: DOID:0080269
Synonyms: autosomal dominant deafness 73; DFNA73; HEARING LOSS, AUTOSOMAL DOMINANT 73
Parent terms: is a autosomal dominant nonsyndromic deafness
Evidence codes: IEA electronic annotation

Associated genes (1):
- Ptprq (protein tyrosine phosphatase, receptor type, Q): implicated via orthology, IEA based on PTPRQ (Hsa)
